Organism: Sus scrofa
Source: Gene Ontology annotations
Aspect: biological process
Evidence codes: IBA biological aspect of ancestor; IEA electronic annotation; ISS sequence or structural similarity

Genes annotated directly (2):
- HADHA (hydroxyacyl-CoA dehydrogenase trifunctional multienzyme complex subunit alpha): involved in, ISS; IEA
- PLA2G6 (phospholipase A2 group VI): involved in, IBA; IEA

GO term: cardiolipin acyl-chain remodeling
Remodeling the acyl chains of premature (de novo synthesized) cardiolipin (1,3-bis(3-phosphatidyl)glycerol), through sequential deacylation and re-acylation reactions, to generate mature cardiolipin containing high-levels of unsaturated fatty acids.
Identifier: GO:0035965
Synonyms: cardiolipin acyl-chain remodelling
Parent terms: is a cardiolipin metabolic process
